GO0002904 positive regulation of b cell apoptotic process
Rattus norvegicus, miEAA, miRWalk GO mature

microRNAs (2):
rno-let-7a-5p, rno-miR-18a-5p
